# tryptophanyl-tRNA aminoacylation

Organism: Danio rerio
Source: Gene Ontology annotations
Aspect: biological process
Evidence codes: IBA biological aspect of ancestor; IEA electronic annotation

The process of coupling tryptophan to tryptophanyl-tRNA, catalyzed by tryptophanyl-tRNA synthetase. The tryptophanyl-tRNA synthetase is a class-I synthetase. The activated amino acid is transferred to the 2'-OH group of a tryptophan-accetping tRNA. The 2'-O-aminoacyl-tRNA will ultimately migrate to the 3' position via transesterification.

Genes annotated directly (2):
- wars1 (tryptophanyl-tRNA synthetase 1): involved in, IEA; IBA
- wars2 (tryptophanyl tRNA synthetase 2, mitochondrial): involved in, IEA

Further genes annotated to more specific terms (1):
gtpbp3

Identifier: GO:0006436
Parent terms: is a tRNA aminoacylation for protein translation
Child terms with annotated genes: mitochondrial tryptophanyl-tRNA aminoacylation (1)
